acetyl-CoA biosynthetic process
Canis lupus familiaris, Gene Ontology annotations

The chemical reactions and pathways resulting in the formation of acetyl-CoA, a derivative of coenzyme A in which the sulfhydryl group is acetylated.

Identifier: GO:0006085
Synonyms: acetyl-CoA anabolism; acetyl-CoA biosynthesis; acetyl-CoA formation; acetyl-CoA synthesis
Parent terms: is a acetyl-CoA metabolic process; is a acyl-CoA biosynthetic process
Child terms with annotated genes: pyruvate decarboxylation to acetyl-CoA (5)
Aspect: biological process
Evidence codes: IBA biological aspect of ancestor; IEA electronic annotation

Genes annotated directly (6):
- ACAT1 (acetyl-CoA acetyltransferase 1): involved in, IEA
- ACLY (ATP citrate lyase): involved in, IEA; IBA
- ACSS1 (acyl-CoA synthetase short chain family member 1): involved in, IEA; IBA
- ACSS2 (acyl-CoA synthetase short chain family member 2): involved in, IEA
- MLYCD (malonyl-CoA decarboxylase): involved in, IBA; IEA
- PPCS (phosphopantothenoylcysteine synthetase): involved in, IEA

Further genes annotated to more specific terms (5):
DLAT, DLD, LOC119879505, PDHA1, PDHX
